Organism: Homo sapiens
Source: ChEA3 tissue library, lymphatic
Content: genes co-expressed with the factor in samples of this tissue

Co-expressed genes (300):
OR51V1, OR6U2P, KRTAP12-4, RP11-715L17.1, SLC29A4P2, PPP1R26P5, PRKACG, CDX4, POM121L12, PPP1R26P3, OR2H5P, RP11-798K23.3, RP11-529A4.12, FAM166AP5, RP11-6B19.3, RP11-536C10.11, KRTAP10-12, RP3-406C18.2, RP11-184C23.1, RP11-552J9.9, KRT8P38, PROP1, CT476828.21, CT476828.5, RP11-432M8.5,
RP11-56P9.10, GEMIN8P3, MTND2P6, ARAFP1, RP11-467N20.7, BSNDP4, MTCYBP12, DUX4L17, OR10D4P, KRTAP10-13P, RPL5P21, RP11-485B17.10, GOLGA6L2, CT476828.20, RP11-498M14.1, FAM231A, OR4C5, AC004074.4, RP11-564C4.4, RP3-364H10.1, SIGLEC27P, DUX4L33, RP1-139D8.6, RP11-566H16.1, RPL23AP56,
FABP5P14, AC009480.4, KRTAP16-1, SALL4P2, OR8J2, IGKV2-36, RP11-471G13.5, VN1R37P, RPSAP71, FAM47B, RP11-448K10.1, IFNL4P1, TPRX2, CTD-2057J6.1, CCDC34P1, RP11-358N4.3, RP11-93K22.7, PDLIM1P3, MSRB1P1, LRRC30, ASS1P4, RP11-404K5.2, RP11-10A2.1, COTL1P1, RP4-551E13.2,
TMEM114, GSG1L2, RP11-622C24.1, AF146191.8, ICE2P1, HSPE1P1, MMD2, DUXAP5, RBMY2OP, CLUHP1, RP11-2L13.1, RBMY2QP, RP5-965K10.3, SLC22A6, AC006466.5, RP11-104C4.2, OR52A1, AC011998.2, AC009500.2, RP11-341G2.3, RP11-989E6.11, RP11-401F2.2, U82671.8, IRX1P1, DEFB118,
MTND2P15, RP11-20B24.3, OR52B3P, KRT17P3, RP11-1058G23.1, RP11-1217F2.21, OR4C2P, FUNDC2P3, RP11-96J19.4, MYCLP1, TRIM75, GNAI2P2, RP11-443B9.1, DUX4L19, RP13-395E19.4, OR6C64P, AC104306.4, RP11-756P10.7, RP11-294C11.8, UBL5P3, RP11-747I9.1, RP11-864G5.7, AC171558.1, ELL2P4, RP11-12D5.2,
AC002523.1, RP11-266I3.8, AC004911.2, RP11-536C10.21, TEKTL1, LACTBL1, BSPH1, SOCS5P1, RARRES2P9, FAM90A6P, LL22NC03-22A12.9, AC068831.12, ZCCHC12, PHKG1P4, OR6C66P, RP11-347H15.6, AC009299.4, CTB-83J4.3, KRTAP10-4, IL2, B3GALNT2P1, XPO6P1, AC064853.3, FMO10P, PNPT1P2,
HTR1A, BPIFB5P, MTND6P22, CH17-248H7.3, AP000438.4, OR51A3P, ELL2P2, RP11-33E15.1, RHOXF2, RP11-200A13.1, RP11-565H13.3, IFNL2, OR8U3, GLYCAM1, RP1-203C2.2, EPGN, DRD5P2, CHMP4BP1, MYMK, PRR36, RP11-1217F2.17, OR11G2, HSFY4P, AC144838.3, AC007568.1,
TNRC18P2, PRAMEF31P, RP1-281H8.3, FAM90A15, RPL12P16, RP11-738O11.9, ZCCHC13, ABHD17AP7, ST6GALNAC2P1, RP11-206P5.1, USP17L9P, IRGC, SIGLEC21P, CYP2C44, AC097721.1, RP11-358N4.6, RP4-552O12.1, FAM90A13, SPANXD, PABPC1P12, MTATP6P17, SPEM2, RGS7, DUX4L4, RP11-147B8.4,
OR51F5P, ANKRD55, HMGA1P7, RP11-535I24.2, RP11-366M4.18, CCNH, HSPE1P14, CCDC191, FABP7P1, FAM166AP3, ZNF331, FAM90A24, RP1-192P9.1, RP11-72M10.5, USP17L2, PCNPP2, RP3-347M6.1, FAM47A, C17orf107, CDC27P3, VN1R38P, TMEM207, HRK, RP11-577N1.2, CDC27P1,
GEMIN2P2, NPM1P28, RP11-678G14.6, AC073135.4, RP11-296C13.1, VN1R70P, RP11-536C10.14, TARS3, NANOS2, HSPH1, TSPYL2, GH2, RP11-167P22.5, RP11-162O12.1, RP11-24M17.5, OR1G1, CXorf66, RP11-756G12.1, VN1R64P, HMGN2P22, RP11-555K2.2, OR52P2P, TUBB8P3, CTAGE12P, AC009091.1,
RP11-1109M24.12, RP13-279N23.2, RP11-126O22.7, AC004066.2, PRR30, ECM1P1, KRTAP22-1, NBPF25P, RP11-635O16.1, KRT8P27, GPRASP1, RPL7P43, FMO11P, OR5H5P, NDUFA5P5, GAPT, CDY22P, USP17L22, SEC62, OTOR, OR2Q1P, TRIM60P16, NHLH2, RP3-389A20.2, TRBV29-1,
AC138517.5, UGT1A11P, PRAMEF6, OR7E46P, RP11-461G12.2, S100A7P3, VN1R74P, IGLV3-9, FAM90A14, RP11-63K6.5, DNM1P17, GRAMD4P1, SOX11, RP11-342M3.2, ZNRF2P3, OR4A8, RPL7AP56, CCDC166, RP5-1025A1.2, MAGEB5, KRTAP10-8, OR5J1P, FTH1P2, RPL12P45, FTHL17

Transcription factor: POU3F4 (POU class 3 homeobox 4)
